Organism: Mus musculus
Source: miEAA, miRTarBase mature

microRNAs (16):
mmu-miR-105, mmu-miR-291a-3p, mmu-miR-294-3p, mmu-miR-295-3p, mmu-miR-301b-3p, mmu-miR-302a-3p, mmu-miR-302b-3p, mmu-miR-302d-3p, mmu-miR-30a-5p, mmu-miR-30b-5p, mmu-miR-30c-5p, mmu-miR-30d-5p, mmu-miR-30e-5p, mmu-miR-340-5p, mmu-miR-384-5p, mmu-miR-541-5p

microRNA set: Nfatc3
